Organism: Mus musculus
Source: MSigDB 2026.2.Mm, Mammalian Phenotype Ontology

Members (16):
Pitx1, En1, Irf6, Fstl1, Frem2, Scube3, Myo10, Fmn1, Jag2, Bmpr1b, Fbn2, Lrp4, Fanci, Gdf5, Porcn, Wnt7a

Gene set: MP_FUSED_PHALANGES
anomaly of the long bones of the digits resulting in some or all the bones being joined together
Exact source: MP:0008730
